snRNA pseudouridine synthesis
Bos taurus, Gene Ontology annotations

The intramolecular conversion of uridine to pseudouridine in an snRNA molecule.

Identifier: GO:0031120
Parent terms: is a pseudouridine synthesis; is a snRNA modification
Aspect: biological process
Evidence codes: IBA biological aspect of ancestor

Genes annotated directly (1):
- NHP2 (NHP2 ribonucleoprotein): involved in, IBA
